Relations of Homo sapiens ZZEF1 in MSigDB transcription factor motif sets, through Pathway Commons

ZZEF1 has its expression controlled by ATF2; ATF4; CREB1; E4F1; ELK1; LEF1; LMO2; MEIS1; PAX3; SP1; YY1.